Gene set: DARS2
Species: Homo sapiens
Database: Harmonizome dataset Pathway Commons Protein-Protein Interactions
Description: aspartyl-tRNA synthetase 2, mitochondrial. The protein encoded by this gene belongs to the class-II aminoacyl-tRNA synthetase family. It is a mitochondrial enzyme that specifically aminoacylates aspartyl-tRNA. Mutations in this gene are associated with leukoencephalopathy with brainstem and spinal cord involvement and lactate elevation (LBSL). [provided by RefSeq, Nov 2009] (NCBI Entrez Gene Database, 55157)
Link: http://www.ncbi.nlm.nih.gov/gene/55157
Set type: interacting protein
Association: protein-protein associations from low-throughput or high-throughput protein-protein interaction data
Measurement: association by data aggregation

Genes (393):
ACLY, AHCY, AHNAK, AIFM1, AIMP1, AIMP2, ALYREF, ANXA2, API5, ATAD3A, ATP5F1C, ATP5PB, AUH, BUD23, BUD31, C10orf90, C19orf53, C1QBP, CAPRIN1, CAVIN1, CCDC88C, CCT3, CCT4, CCT5, CDC42,
CELF1, CHCHD1, CKAP4, CKAP5, CLPX, COL17A1, COLGALT1, COPB1, CPSF2, CPSF6, CPSF7, CPT1A, CRYBG1, CSDE1, CSTF2, CSTF3, CTNND1, CYB5R4, DAP3, DARS1, DAZAP1, DCP2, DDX1, DDX17, DDX18,
DDX21, DDX39B, DDX3X, DDX3Y, DDX4, DDX46, DDX47, DDX5, DDX50, DDX54, DDX6, DHX15, DHX16, DHX9, DIS3, DNAJA1, DNAJA2, DNAJA3, DNAJB11, DPYSL5, EEF1A1, EEF1A1P5, EEF1A2, EEF1E1, EFTUD2,
EHHADH, EIF3A, EIF3B, EIF3C, EIF3D, EIF3E, EIF3F, EIF3G, EIF3H, EIF3I, EIF3K, EIF3L, EIF3M, EIF4B, EIF4G1, EIF4H, EMG1, EPHA8, EPRS1, ERH, EWSR1, EXOSC4, EXOSC5, FASN, FASTKD2,
FBL, FGFBP1, FMR1, FUBP1, FUBP3, FUS, FXR1, G3BP1, G3BP2, GEMIN5, GTF2I, GTPBP10, GVINP1, H1-10, H1-2, H1-4, H1-5, HAX1, HBD, HDLBP, HNRNPA0, HNRNPA1, HNRNPA2B1, HNRNPA3, HNRNPAB,
HNRNPD, HNRNPDL, HNRNPF, HNRNPH1, HNRNPH2, HNRNPH3, HNRNPK, HNRNPL, HNRNPM, HNRNPR, HNRNPU, HNRNPUL1, HNRNPUL2, HSD17B4, HSP90AA1, HSP90AB1, HSP90B1, HSPA1B, HSPA4, HSPA8, HSPA9, HSPD1, HTATSF1, IARS1, IFI16,
ILF2, ILF3, IQGAP1, KARS1, KCTD12, KHDRBS1, KHSRP, KIF5B, KPNB1, LAD1, LARP4, LARS1, LDHA, LDHB, LRPPRC, LRRC59, LSM2, LSM3, LSM6, LSM7, MACC1, MAN1B1, MAP4, MARS1, MATR3,
MCM2, MCM3, MCM5, MED1, MGME1, MOGS, MRM1, MRPS11, MRPS14, MRPS18B, MRPS18C, MRPS2, MRPS23, MRPS27, MRPS28, MRPS31, MRPS34, MRPS35, MRPS9, MSH2, MTDH, MTHFD1, MTREX, MYH9, NAA38,
NEDD8, NOA1, NONO, NOP14, NOP53, NPM1, NSUN2, NUCLEOLIN, NUDT21, NUSAP1, OCIAD2, PABPN1, PARP1, PCBP1, PCBP2, PCMT1, PKP3, PLEC, PNO1, POLD1, POLD3, POLDIP3, POLR1C, POLR2A, POLR2B,
POLR2C, POLR2E, POLR2H, POLR2I, PPIL4, PPP1CA, PPP1R10, PRDX1, PRDX2, PRDX4, PRKDC, PRPF19, PRPF4, PRRC2C, PSIP1, PSMD12, PSPC1, PTBP1, PTCD3, PUF60, QARS, RANBP2, RARS1, RARS2, RBM14,
RBM15, RBM19, RBM27, RBM39, RBMX, RECQL, RFC2, ROCK2, RPL17, RPL19, RPL22, RPL23, RPL23A, RPL24, RPL26, RPL27A, RPL31, RPL32, RPL35, RPL36A, RPL38, RPL5, RPL7A, RPL8, RPP38,
RPS10, RPS11, RPS12, RPS13, RPS14, RPS15A, RPS17, RPS18, RPS2, RPS23, RPS24, RPS25, RPS26, RPS27, RPS28, RPS29, RPS3, RPS3A, RPS4X, RPS6, RPS7, RPS8, RPS9, RPSA, RRP12,
RSL1D1, RTCB, RTRAF, RUVBL1, RUVBL2, S100A10, SAFB2, SARNP, SART1, SEC24C, SEC31A, SEPTIN2, SEPTIN9, SERBP1, SERPINA12, SF3A1, SF3A2, SF3A3, SF3B1, SF3B2, SF3B3, SF3B5, SFPQ, SGPL1, SHMT2,
SLC25A3, SLIRP, SND1, SNRNP200, SNRPA, SNRPA1, SNRPB2, SNRPD1, SNRPD2, SOX15, SPAG17, SPATA7, SREK1, SRP14, SRP9, SRPRB, SRSF11, SRSF2, SRSF3, SRSF4, SRSF5, SRSF6, STRAP, SUB1, SUMO1,
SUPT5H, SYNCRIP, TAF15, TARDBP, TCP1, TERF2, TFAM, TFB2M, TFG, THRAP3, TIMM50, TOX4, TP53, TRIM25, TRIM28, TRIM29, TRMT112, TRMT6, TRMT61A, TSLIG3B, TUBA1A, TUBA1C, TUBB, TUBB2A, TUBB4B,
TUBB6, TUFM, U2AF2, U2SURP, UBC, UBD, USP10, USP39, USP9X, VCP, VPS54, XRCC5, XRCC6, XRN2, YARS2, YTHDF3, YWHAE, ZC3H15
